Set: liver primordium
Species: Danio rerio
Database: FishEnrichr library Anatomy GeneRIF Predicted zscore
Set type: genes predicted for the term from their co-expression with genes already linked to it

Genes (46):
akap12b, alcamb, apela, atp2b1a, ccnd1, cdx4, crabp2b, cyp26a1, ddx39ab, dkk1b, dld, dvl2, etv4, fbl, fgf3, fgf8a, foxa2, foxa3, foxi1, fzd7b, gpc4, gsc, hdac1, her1, hes3,
hnf4a, ihha, irx7, msgn1, mst1, otol1a, pllp, sae1, sall4, sfrp1a, smo, snai1a, snw1, tbx16, tdgf1, tmc2a, vox, wls, wnt5b, wnt8-2, yap1
